Organism: Gallus gallus
Source: Gene Ontology annotations
Aspect: biological process
Evidence codes: IEA electronic annotation

Genes annotated directly (2):
- NT5C2 (5'-nucleotidase, cytosolic II): involved in, IEA
- NT5DC4 (5'-nucleotidase domain containing 4): involved in, IEA

Further genes annotated to more specific terms (34):
PAICS DCK NT5C1A APRTL AK1 AK3 AMPD2 IMPDH2 TK2 DGUOK AMPD3 AMPD1 AK2 GMPS NT5M GARTL APRT DCK2 NUDT2 PPAT A0A8V1ACL2 NT5E NT5C1B ADSL GART
ADSS1 ADSS2 ADK LOC769866 ADA HPRT1 ATIC AK4 XDH

GO term: purine nucleoside monophosphate metabolic process
The chemical reactions and pathways involving purine nucleoside monophosphate, a compound consisting of a purine base linked to a ribose or deoxyribose sugar esterified with phosphate on the sugar.
Identifier: GO:0009126
Synonyms: purine nucleoside monophosphate metabolism
Parent terms: is a nucleoside monophosphate metabolic process
Child terms with annotated genes: purine nucleoside monophosphate biosynthetic process (24); purine nucleoside monophosphate catabolic process (7); purine ribonucleoside monophosphate metabolic process (31); purine deoxyribonucleoside monophosphate metabolic process (9)
